Organism: Homo sapiens
Source: MSigDB 2026.2.Hs, GO biological process

Members (15):
LRPAP1, MTMR2, ANKRD13A, NECAB2, RIN3, ATXN2, UBQLN2, DLG4, SDCBP, ANKRD13B, PCSK9, ANKRD13D, ANXA2, MIR199A1, WDR54

Gene list: GOBP_NEGATIVE_REGULATION_OF_RECEPTOR_INTERNALIZATION
negative regulation of receptor internalization
Exact source: GO:0002091
